Gene list: OVCAR8-ovary
Species: Homo sapiens
Database: Enrichr library Achilles fitness
Set type: genes whose shRNA knockdown changes the fitness of a cancer cell line more than in other lines
Resource: http://www.broadinstitute.org/achilles

Fitness increased (41):
- ABCA5 (ATP binding cassette subfamily A member 5)
- ADORA1 (adenosine A1 receptor)
- ARL9 (ARF like GTPase 9)
- BCL2L1 (BCL2 like 1)
- BTAF1 (B-TFIID TATA-box binding protein associated factor 1)
- CALML5 (calmodulin like 5)
- CCR7 (C-C motif chemokine receptor 7)
- CLSTN2 (calsyntenin 2)
- CTPS2 (CTP synthase 2)
- D2HGDH (D-2-hydroxyglutarate dehydrogenase)
- ETFDH (electron transfer flavoprotein dehydrogenase)
- FAM3C (FAM3 metabolism regulating signaling molecule C)
- FERMT1 (FERM domain containing kindlin 1)
- GGTLC1 (gamma-glutamyltransferase light chain 1)
- HCN3 (hyperpolarization activated cyclic nucleotide gated potassium channel 3)
- HSDL2 (hydroxysteroid dehydrogenase like 2)
- HSPA1B (heat shock protein family A (Hsp70) member 1B)
- ICMT (isoprenylcysteine carboxyl methyltransferase)
- IL1R1 (interleukin 1 receptor type 1)
- LHX5 (LIM homeobox 5)
- LRP11 (LDL receptor related protein 11)
- MADD (MAP kinase activating death domain)
- MLC1 (modulator of VRAC current 1)
- P3H1 (prolyl 3-hydroxylase 1)
- PEX3 (peroxisomal biogenesis factor 3)
- PPP2CA (protein phosphatase 2 catalytic subunit alpha)
- PRMT6 (protein arginine methyltransferase 6)
- RBP4 (retinol binding protein 4)
- RGL4 (ral guanine nucleotide dissociation stimulator like 4)
- RIMS3 (regulating synaptic membrane exocytosis 3)
- RNF146 (ring finger protein 146)
- RNF34 (ring finger protein 34)
- RYR2 (ryanodine receptor 2)
- SEMA5A (semaphorin 5A)
- SGCB (sarcoglycan beta)
- SIAH3 (siah E3 ubiquitin protein ligase family member 3)
- SPATS2L (spermatogenesis associated serine rich 2 like)
- SPEN (spen family transcriptional repressor)
- TRIM33 (tripartite motif containing 33)
- TUBB (tubulin beta class I)
- ZFAND3 (zinc finger AN1-type containing 3)

Fitness decreased (145):
ABCB7 ABCC11 ABCD2 ADK ADRB3 ANAPC2 ANOS1 AQP3 ARF4 ARHGEF1 ARPIN-AP3S2 ATOH7 ATP5F1A ATP5MF-PTCD1 AXL BACH1 BLOC1S5-TXNDC5 BTF3 CACNA1I CCL26 CDH3 CETN3 CHRFAM7A CLNS1A CNOT7
COL5A2 COMT COPA CTR9 CTU1 CWC22 CYP26A1 CYP2W1 DHPS DYNLL1 EFEMP1 EPRS1 EXOC2 EXOSC4 EXOSC8 FBN2 FBXW7 FZD3 GAB1 GEMIN2 GPR65 GPR83 GPS1 HLA-A HLA-B
HLA-C HLA-G HLA-H HLA-J HNF4G HNRNPA1 HNRNPA1L2 HNRNPA1P10 HSPD1 HTR2B IFNA4 IFNA8 IK INSM1 IRF2BPL ISCU KPNA3 KRT1 LEO1 LSAMP LSM2 LTB4R MAP2K3 MAP3K7 MAP4K2
MED9 MFHAS1 MGP MYO1A NAA10 NAA38 NAPG NCBP2 NR2F6 NUDT7 NUP155 NUP205 OR10R2 OR56B1 OTUD7B PCDHB9 PCDHGA5 PCLO PDE4DIP PLEKHG3 POLDIP3 POLE2 POLR2J4 POP5 PRDX1
PRPF38A PRPF6 PSMA7 PSMC2 PTDSS2 PTGIR PTP4A2 RAB21 RAB31 RAB36 RBMX RBMXL1 RERG RPS12 RUVBL1 S100A4 SEM1 SEPTIN3 SLC25A27 SMC1A SMU1 SNRPF SPOCK3 SRRT ST13P4
SULT4A1 SYT13 TAF8 TCF3 TFB2M TM9SF3 TPM2 TSPO TXN TXNDC5 UBAP1 UBC UBR5 ULBP3 USP17L4 VAMP7 WWTR1 ZC3H18 ZNF439 ZNF573
